histone succinyltransferase activity
Macaca mulatta, Gene Ontology annotations

Catalysis of the reaction: succinyl-CoA + histone = CoA + succinyl-histone.

Identifier: GO:0106078
Parent terms: is a peptide N-succinyltransferase activity; is a histone modifying activity
Aspect: molecular function
Evidence codes: IEA electronic annotation

Genes annotated directly (1):
- KAT2A (lysine acetyltransferase 2A): enables, IEA
